# Colorectal Carcinoma

Organism: Homo sapiens
Source: Enrichr library DisGeNET
Set type: genes associated with a disease
Resource: https://www.disgenet.org

Genes (2930):
SEPTIN9, AADAC, AANAT, ABCA1, ABCA10, ABCA12, ABCA13, ABCA3, ABCA4, ABCA5, ABCA6, ABCA8, ABCA9, ABCB1, ABCB10, ABCB11, ABCB4, ABCB5, ABCB6, ABCC1, ABCC13, ABCC2, ABCC3, ABCC4, ABCC5,
ABCC6, ABCC8, ABCD2, ABCD3, ABCD4, ABCE1, ABCG1, ABCG2, ABI1, ABL1, ABO, ACAA1, ACAD8, ACE, ACKR3, ACLY, ACO1, ACO2, ACSL5, ACTB, ACTN4, ACTR2, ACVR1, ACVR2A, ADAM15,
ADAM17, ADAM19, ADAM23, ADAM28, ADAM8, ADAMTS14, ADAMTS15, ADAMTS3, ADAMTS4, ADAMTS5, ADAMTS8, ADAMTS9, ADAMTSL3, ADD1, ADGRB1, ADGRE2, ADGRE5, ADGRF5, ADH1B, ADH1C, ADH7, ADHFE1, ADIPOQ, ADIPOR1, ADIPOR2,
ADM, ADNP, ADORA2B, ADRA1B, ADRB2, AFAP1L1, AFAP1L2, AFP, AGER, AGO2, AGR2, AHR, AHSA1, AHSG, AICDA, AIM2, AIMP1, AIMP2, AJUBA, AKAP10, AKAP12, AKAP4, AKAP9, AKIRIN2, AKR1A1,
AKR1B10, AKR1C1, AKR1E2, AKR7A2, AKT1, AKT1S1, AKT2, ALB, ALCAM, ALDH1A1, ALDH2, ALK, ALOX12, ALOX15, ALOX15B, ALOX5, ALPI, ALPK2, AMACR, AMBRA1, AMER1, AMER3, AMPD1, AMT, AMZ2P1,
ANAPC10, ANG, ANGPT1, ANGPT2, ANGPTL1, ANGPTL2, ANGPTL6, ANIB1, ANKRD1, ANKRD12, ANKRD36B, ANO1, ANO9, ANOS1, ANP32A, ANP32B, ANTXR1, ANTXR2, ANXA1, ANXA10, ANXA5, ANXA7, AOC3, AOC4P, AP3B1,
APAF1, APBA1, APBA2, APC, APC2, APEX1, APMAP, APOBEC1, APOBEC3G, APOD, APOE, APOM, APP, APRT, AQP1, AQP5, AR, ARB2A, ARC, AREG, ARHGAP24, ARHGAP30, ARHGAP35, ARHGDIB, ARHGEF12,
ARHGEF3, ARID1A, ARID3A, ARID4A, ARID4B, ARL11, ARL4C, ARL6IP6, ARMCX1, ARNT, ARR3, ARSA, ASAP1, ASAP3, ASCL2, ATD, ATF1, ATF2, ATF3, ATF4, ATG10, ATG16L1, ATG4B, ATG5, ATG7,
ATM, ATN1, ATOH1, ATOH8, ATP5F1A, ATP5F1C, ATP5PF, ATP6AP2, ATP7A, ATP7B, ATP8B1, ATR, ATRX, AURKA, AURKB, AURKC, AVP, AVPR1B, AXIN1, AXIN2, AXL, B2M, B3GAT1, B4GALNT3, B4GALT1,
B4GALT3, BAAT, BAD, BAG1, BAG3, BAMBI, BANP, BAX, BBC3, BCAR1, BCAT1, BCCIP, BCHE, BCL10, BCL2, BCL2A1, BCL2L1, BCL2L11, BCL2L2, BCL9, BCO1, BCR, BDNF, BECN1, BGN,
BHD, BIN1, BIRC2, BIRC3, BIRC5, BIRC6, BIRC7, BLACAT1, BLM, BMAL1, BMAL2, BMF, BMI1, BMP1, BMP2, BMP3, BMP4, BMP7, BMPR1A, BMPR2, BNIP3, BOLL, BPTF, BRAF, BRAP,
BRCA1, BRCA2, BRD2, BRD4, BRD7, BRD8, BRF1, BRI3BP, BRIP1, BSG, BTF3, BTG3, BTLA, BTRC, BUB1, BUB1B, BUB3, C19orf48P, C1R, CA1, CA13, CA7, CA8, CA9, CABLES1,
CABYR, CACUL1, CACYBP, CAD, CADM1, CAHM, CALB2, CALCA, CALCOCO2, CALD1, CALR, CAMTA1, CAP1, CAPN10, CAPN2, CARM1, CASC11, CASC2, CASC8, CASK, CASP14, CASP2, CASP3, CASP4, CASP6,
CASP7, CASP8, CASP8AP2, CASP9, CASR, CAST, CAV1, CAVIN3, CBFB, CBLL2, CBR1, CBS, CBX3, CBX4, CBX5, CBX7, CBX8, CBY1, CCAT1, CCAT2, CCDC88A, CCK, CCKBR, CCL15, CCL19,
CCL2, CCL20, CCL5, CCL8, CCN1, CCN2, CCN3, CCN4, CCN5, CCN6, CCNA1, CCNA2, CCNB1, CCNC, CCND1, CCND2, CCND3, CCNE1, CCNG2, CCNH, CCR1, CCR5, CCR6, CCR7, CCR9,
CCS, CCT3, CCT5, CCT6A, CCT7, CD109, CD14, CD163, CD2, CD209, CD226, CD24, CD247, CD274, CD276, CD28, CD320, CD34, CD3E, CD40, CD40LG, CD44, CD47, CD55, CD58,
CD59, CD80, CD82, CD86, CD8A, CD9, CDA, CDC25A, CDC25C, CDC27, CDC37, CDC40, CDC42, CDC42SE2, CDC7, CDCP1, CDH1, CDH10, CDH12, CDH13, CDH17, CDH22, CDH3, CDH5, CDH7,
CDHR5, CDK1, CDK19, CDK2, CDK2AP1, CDK2AP2, CDK4, CDK5RAP3, CDK8, CDK9, CDKAL1, CDKL4, CDKN1A, CDKN1B, CDKN1C, CDKN2A, CDKN2B, CDKN2B-AS1, CDO1, CDR1-AS, CDR3, CDV3, CDX1, CDX2, CEACAM1,
CEACAM3, CEACAM4, CEACAM5, CEACAM6, CEACAM7, CEBPA-DT, CEBPB, CEBPD, CENPA, CENPE, CENPH, CES2, CETN1, CFL1, CFLAR, CFTR, CHD4, CHD5, CHD7, CHD8, CHEK1, CHEK2, CHFR, CHI3L1, CHKA,
CHL1, CHPT1, CHRM3, CHSY3, CHUK, CIB1, CIC, CIP2A, CISH, CITED4, CKAP4, CKB, CKS1B, CKS1BP7, CKS2, CLCA1, CLCA2, CLCA4, CLDN1, CLDN2, CLDN3, CLDN4, CLDN7, CLOCK, CLPTM1L,
CLTC, CLU, CMA1, CMAS, CMPK1, CNGB1, CNOT7, CNOT8, CNPPD1, CNPY2, CNR1, CNRIP1, COL11A1, COL11A2, COL12A1, COL18A1, COL2A1, COL3A1, COL5A2, COL6A3, COL7A1, COLCA1, COMMD3-BMI1, COMT, COPS5,
COPS6, CORO1A, CORO2A, COX5A, COX8A, CPAMD8, CPE, CPEB2, CPEB4, CPM, CPOX, CPS1-IT1, CPSF4, CPT1A, CPT2, CRABP1, CRAT, CREB1, CREBBP, CRHR2, CRIP1, CRIP2, CRIPTO, CRIPTO3, CRISP2,
CRISPLD2, CRK, CRLS1, CRNDE, CRP, CRY1, CRY2, CRYAB, CRYGC, CRYGEP, CRYZ, CSE1L, CSF1, CSF2, CSF3R, CSK, CSMD1, CSMD2, CSMD3, CSNK1A1, CSNK1D, CSNK1E, CSNK2A1, CST1, CTAA1,
CTAG1A, CTAG1B, CTAG2, CTBP1, CTBP1-AS, CTCF, CTHRC1, CTNNA1, CTNNA3, CTNNB1, CTNNBL1, CTNND1, CTNND2, CTPS2, CTSB, CTSD, CTSL, CTSS, CTTN, CUX1, CXADR, CXADRP1, CXCL1, CXCL10, CXCL12,
CXCL14, CXCL16, CXCL17, CXCL5, CXCL6, CXCL8, CXCR2, CXCR3, CXCR4, CXCR5, CXXC1, CYBRD1, CYP17A1, CYP19A1, CYP1A1, CYP1A2, CYP1B1, CYP24A1, CYP27B1, CYP2A6, CYP2B6, CYP2C19, CYP2C9, CYP2E1, CYP2R1,
CYP2S1, CYP2W1, CYP3A4, CYP3A5, CYP4F3, CYP7A1, CYTH2, DAB1, DAB2IP, DACH1, DACT1, DACT3, DAP, DCC, DCLK1, DCLRE1C, DCN, DCTN4, DCTN6, DDR1, DDX1, DDX28, DDX3X, DDX46, DDX53,
DEAF1, DECR1, DEFA1, DEFA1B, DEK, DEPTOR, DES, DGKG, DHCR7, DHDDS, DHFR, DHRS11, DHX16, DHX32, DIAPH1, DICER1, DIDO1, DIS3, DKK1, DKK2, DKK3, DKK4, DLC1, DLD, DLEC1,
DLGAP5, DLL4, DMBT1, DMRT3, DNAAF4, DNAJB6, DNAJB8, DNASE1, DNMT1, DNMT3A, DNMT3B, DOCK2, DONSON, DOT1L, DPAGT1, DPEP1, DPH1, DPP4, DPPA2, DPPA4, DPYD, DRD2, DROSHA, DSC2, DSC3,
DSCC1, DTL, DUSP1, DUSP10, DUSP22, DUSP4, DVL1, DVL2, DVL3, DYM, E2F1, E2F2, E2F3, E2F4, E2F5, EBP, ECE1, ECM1, ECRG4, ECT2, EDA2R, EDN1, EDNRB, EEF1A1, EEF1A2,
EEF1G, EFEMP1, EFHD1, EFNA1, EFNB1, EFNB2, EGF, EGFR, EGLN2, EGLN3, EGR1, EHMT2, EIF2AK4, EIF3H, EIF4E, EIF4E3, EIF4EBP1, EIF4EBP2, EIF4EBP3, EIF4H, EIF5A, EIF5A2, EIF6, ELAVL2, ELFN1-AS1,
ELK1, ELN, ELOVL5, EMX2, ENAH, ENC1, ENDOG, ENG, ENO1, ENOSF1, ENPP3, ENTPD5, EP300, EP400, EPAS1, EPCAM, EPG5, EPHA1, EPHA2, EPHA3, EPHA4, EPHA7, EPHB1, EPHB2, EPHB3,
EPHB4, EPHX1, EPS8, ERAP1, ERBB2, ERBB3, ERBB4, ERCC1, ERCC2, ERCC3, ERCC4, ERCC5, ERCC6, EREG, ERF, ERG, ERH, ESM1, ESR1, ESR2, ESRP1, ESRP2, ESRRA, ETS1, ETS2,
ETV4, EVL, EXO1, EXTL3, EYA4, EZH2, EZR, F2R, F2RL1, F2RL3, F3, F5, F7, F9, FABP2, FABP6, FADD, FADS1, FADS2, FAH, FAM186A, FAM27E5, FAN1, FANCA, FANCD2,
FAP, FAS, FASN, FAT1, FAT4, FBLN2, FBN2, FBXL19-AS1, FBXL3, FBXO8, FBXW4, FBXW7, FCGR2A, FCGR3A, FCGR3B, FCGRT, FECH, FEN1, FERMT2, FES, FFAR4, FGF13, FGF18, FGF2, FGF3,
FGF4, FGF6, FGF7, FGF8, FGF9, FGFBP1, FGFR1, FGFR2, FGFR3, FGFR4, FHIT, FHL2, FILIP1L, FITM1, FJX1, FKBP10, FLCN, FLII, FLNA, FLNC, FLT1, FLT1P1, FLT3, FLT3LG, FLT4,
FMN1, FMNL2, FMNL3, FMO3, FN1, FOCAD, FOLH1, FOLR1, FOLR2, FOS, FOSB, FOSL1, FOXC2, FOXE1, FOXF1, FOXF2, FOXK1, FOXL1, FOXL2, FOXM1, FOXO3, FOXO4, FOXP3, FOXP4-AS1, FOXQ1,
FOXR2, FPGS, FPR1, FRAT1, FRMD3, FRZB, FSCN1, FSD1, FSD1L, FSIP1, FSTL1, FTH1, FTO, FUCA1, FURIN, FUT1, FUT2, FUT3, FUT4, FUT6, FUT8, FXR1, FXYD3, FZD3, FZD6,
FZD7, FZD9, G6PD, GAB1, GAB2, GABPA, GABRA1, GADD45B, GADD45G, GAEC1, GAL, GALM, GALNT11, GALNT12, GALNT15, GALNT6, GALR1, GAPDH, GAS1, GAS5, GAS7, GAST, GATA1, GATA2, GATA4,
GATA5, GATA6, GBP1, GC, GCDH, GCLC, GCLM, GCNT1, GCNT3, GCNT7, GDE1, GDF11, GDF15, GDNF, GEM, GEN1, GFI1, GGH, GGT1, GGT2P, GGTLC3, GGTLC4P, GGTLC5P, GH1, GHET1,
GHR, GIPC1, GIT1, GJA1, GJB2, GJC1, GJD2, GJD3, GLB1, GLI1, GLI3, GLO1, GLRX3, GLS, GLYAT, GMDS, GNA12, GNA13, GNAS, GNB4, GNB5, GOLGA2, GOLPH3, GORASP1, GOT1,
GOT2, GPC1, GPC3, GPC6, GPI, GPNMB, GPR162, GPRC5A, GPX1, GPX2, GPX3, GPX4, GRAP2, GRB2, GREM1, GRHL2, GRID1, GRIN2A, GRIN2B, GRN, GRP, GSDME, GSE1, GSK3B, GSN,
GSTA1, GSTK1, GSTM1, GSTM2, GSTM3, GSTO1, GSTP1, GSTT1, GSTT2, GTF2H1, GTF2H5, GUCA2A, GUCA2B, GUCY1A2, GUCY2C, GZMB, H19-ICR, H2AX, HACD1, HAMP, HAPLN1, HAVCR2, HBEGF, HCA1, HDAC1,
HDAC2, HDAC7, HDAC9, HDGF, HEATR6, HELLS, HEPACAM, HES1, HFE, HGF, HGS, HHIP, HIC1, HIF1A, HIF1AN, HILPDA, HINT1, HIPK1, HIPK2, HLA-A, HLA-B, HLA-C, HLA-DRB1, HLA-E, HLTF,
HMGA1, HMGA2, HMGB1, HMGB2, HMGCR, HMGCS2, HMMR, HMOX1, HNF1A, HNF1A-AS1, HNF4A, HNP1, HNRNPA1, HNRNPA1P10, HNRNPM, HNRNPUL2, HOTAIR, HOTTIP, HOXA4, HOXA5, HOXA9, HOXB13, HOXB3, HOXB7, HOXB9,
HOXD1, HOXD10, HOXD8, HOXD9, HP, HPCA, HPGD, HPGDS, HPP1, HPS1, HPSE, HPX, HRAS, HRG, HRH4, HS3ST2, HSD11B2, HSD17B1, HSD17B13, HSD17B2, HSD17B7, HSF1, HSF4, HSP90AA1, HSP90AA2P,
HSP90B1, HSP90B2P, HSPA1A, HSPA1B, HSPA2, HSPA4, HSPA5, HSPA9, HSPB1, HSPB2, HSPB3, HSPB6, HSPD1, HSPE1, HSPG2, HSPH1, HTATIP2, HTC2, HTR1D, HUWE1, IAPP, ICA1, ICAM1, ICAM5, ICOS,
ID1, ID4, IDH1, IDH2, IDO1, IER3, IFI27, IFIH1, IFITM1, IFITM3, IFNA1, IFNA13, IFNA2, IFNAR1, IFNB1, IFNG, IFNGR1, IGF1, IGF1R, IGF2, IGF2BP2, IGF2BP3, IGF2R, IGFBP2, IGFBP3,
IGFBP4, IGFBP7, IGKC, IKBKB, IKBKE, IKZF1, IKZF3, IL10, IL11, IL12A, IL12B, IL13, IL15, IL16, IL17A, IL17B, IL17D, IL17F, IL17RA, IL18, IL1A, IL1B, IL1RN, IL2, IL21,
IL22, IL22RA1, IL23A, IL23R, IL24, IL2RB, IL32, IL33, IL37, IL4, IL4R, IL6, IL6R, IL6ST, IL7, IL7R, ILK, IMMT, IMPA1, INA, INCENP, ING1, ING2, ING4, INPP1,
INPP4B, INS, INSIG2, INSR, INSRR, INTS2, IP6K2, IQGAP1, IRAK2, IRF1, IRF3, IRF4, IRF5, IRF7, IRF8, IRS1, IRS2, ISX, ISYNA1, ITGA1, ITGA3, ITGA4, ITGA5, ITGAM, ITGAV,
ITGAX, ITGB1, ITGB2, ITGB3, ITGB4, ITK, IVD, JAG1, JAK1, JAK2, JAZF1, JPH3, JUN, JUNB, JUND, JUP, KAT2B, KAT5, KAT8, KCNH2, KCNH4, KCNH8, KCNJ11, KCNK12, KCNQ1,
KCNQ1OT1, KCTD15, KDM1A, KDM2A, KDM3A, KDM3B, KDM4B, KDM4C, KDM5B, KDM6B, KDR, KEAP1, KHDRBS1, KIDINS220, KIF18A, KIF22, KIF23, KIF26B, KIF2A, KIF2C, KIR3DL1, KISS1, KISS1R, KIT, KITLG,
KL, KLF3, KLF4, KLF5, KLF6, KLF8, KLF9, KLHL1, KLHL27, KLK1, KLK10, KLK3, KLK4, KLK6, KLK7, KLK8, KLRC4-KLRK1, KLRK1, KMT2A, KMT2C, KPNA2, KRAS, KRT17, KRT19, KRT20,
KRT23, KRT6B, KSR1, L1CAM, LACTB2, LAMA1, LAMA2, LAMA5, LAMC2, LAMP1, LAMTOR2, LARP1, LASP1, LATS1, LBP, LBR, LBX1, LCK, LCN2, LCP1, LCS1, LCT, LDHA, LDHB, LDLR,
LDLRAP1, LEF1, LEMD1, LEP, LEPR, LETMD1, LGALS1, LGALS12, LGALS3, LGALS3BP, LGALS4, LGALS9, LGMN, LGR4, LGR5, LGR6, LIAT1, LIFR, LIG3, LIG4, LILRB1, LIMK2, LIN28A, LIN28B, LINC00174,
LINC00328, LINC01133, LINC01194, LIPE, LLGL1, LMAN1, LMLN, LMNA, LMO1, LMTK3, LNPEP, LNX2, LOC102724560, LONP1, LONRF1, LOX, LOXL2, LPA, LPAR1, LPAR2, LPAR3, LPCAT2, LPCAT4, LPP, LRCH1,
LRG1, LRIG1, LRP1, LRP6, LRRC28, LRRC32, LRRC3B, LRRFIP1, LTA, LTBP2, LTBP4, LUM, LY96, LYAR, LYN, LYPD4, LYPD5, LYVE1, LZTS1, MACC1, MACROD2, MAD1L1, MAD2L1, MAD2L2, MAEL,
MAFG, MAGEC2, MAGED2, MAGT1, MAK16, MAL, MALAT1, MANBA, MAP1LC3B, MAP2K1, MAP2K2, MAP2K4, MAP2K5, MAP2K7, MAP3K1, MAP3K11, MAP3K21, MAP3K7, MAP3K8, MAP4K1, MAP4K4, MAP6, MAPK1, MAPK14, MAPK3,
MAPK8, MAPK9, MARCKS, MARCKSL1, MARK2, MAS1, MASP1, MATN1, MAU2, MAX, MBD2, MBD4, MBL2, MBNL1, MC4R, MCAT, MCC, MCL1, MCPH1, MCRS1, MCTS1, MDFI, MDK, MDM2, MDM4,
MECOM, MECP2, MECR, MED1, MED12, MED28, MEF2D, MEG3, MEGF8, MEIS1, MELTF, MEMO1, MEMO1P1, MEN1, MET, MEX3C, MFAP3, MFAP3L, MFGE8, MGLL, MGMT, MGP, MGR1, MIB1, MICA,
MICB, MICE, MID1, MIIP, MIP, MIR1-1, MIR100, MIR106A, MIR106B, MIR107, MIR10A, MIR10B, MIR124-3, MIR125A, MIR125B1, MIR126, MIR1271, MIR1273C, MIR1288, MIR1297, MIR1307, MIR130A, MIR130B, MIR132, MIR133B,
MIR134, MIR135B, MIR137, MIR139, MIR140, MIR141, MIR142, MIR143, MIR145, MIR146A, MIR148A, MIR148B, MIR149, MIR150, MIR152, MIR154, MIR155, MIR15A, MIR15B, MIR17, MIR17HG, MIR181A2, MIR181C, MIR181D, MIR182,
MIR1827, MIR183, MIR185, MIR186, MIR187, MIR18A, MIR18B, MIR191, MIR1910, MIR1914, MIR192, MIR193A, MIR195, MIR196A1, MIR196A2, MIR196B, MIR198, MIR19A, MIR200A, MIR200B, MIR200C, MIR202, MIR203A, MIR204, MIR206,
MIR20A, MIR21, MIR210, MIR211, MIR212, MIR214, MIR215, MIR216A, MIR216B, MIR217, MIR219A1, MIR22, MIR221, MIR222, MIR223, MIR224, MIR23A, MIR26B, MIR27A, MIR27B, MIR28, MIR297, MIR29A, MIR29B1, MIR29B2,
MIR29C, MIR301A, MIR30A, MIR30B, MIR30D, MIR30E, MIR31, MIR31HG, MIR32, MIR320A, MIR328, MIR335, MIR337, MIR338, MIR339, MIR33A, MIR340, MIR342, MIR345, MIR34A, MIR34B, MIR34C, MIR361, MIR362, MIR365B,
MIR369, MIR372, MIR373, MIR374A, MIR375, MIR378A, MIR409, MIR422A, MIR423, MIR424, MIR425, MIR429, MIR4316, MIR450B, MIR451A, MIR455, MIR488, MIR489, MIR490, MIR491, MIR492, MIR494, MIR495, MIR497, MIR498,
MIR499A, MIR503, MIR506, MIR509-1, MIR519C, MIR520G, MIR539, MIR543, MIR568, MIR574, MIR577, MIR579, MIR582, MIR587, MIR598, MIR601, MIR605, MIR608, MIR612, MIR622, MIR625, MIR627, MIR630, MIR638, MIR647,
MIR650, MIR663A, MIR675, MIR7-3HG, MIR708, MIR760, MIR873, MIR885, MIR92B, MIR93, MIR938, MIR944, MIR95, MIR96, MIR99A, MIR99B, MIRLET7B, MIRLET7E, MKI67, MLH1, MLH3, MLLT10, MLLT11, MLLT6, MLRL,
MLXIPL, MME, MMP1, MMP11, MMP12, MMP13, MMP14, MMP15, MMP2, MMP21, MMP23A, MMP23B, MMP28, MMP3, MMP7, MMP9, MMRN1, MOB1A, MOK, MPG, MPL, MPO, MPZ, MRAS, MRC1,
MRE11, MRGBP, MRPL28, MRPL41, MS4A1, MSH2, MSH3, MSH6, MSI1, MSMB, MST1, MST1R, MSTN, MSX1, MSX2, MT-CO1, MT-CO2, MT-ND2, MT-TF, MT1G, MTA1, MTA3, MTCO2P12, MTDH, MTG1,
MTHFD1, MTHFR, MTOR, MTR, MTRR, MTSS1, MTTP, MTUS1, MUC1, MUC12, MUC2, MUC3A, MUC5AC, MUC6, MUCL3, MUL1, MUTYH, MXD1, MYB, MYC, MYCL, MYCN, MYD88, MYEOV, MYH11,
MYH9, MYO18B, MYO1A, MYO3A, MYO5B, MYOD1, MYSM1, MZF1, NAA10, NAA40, NACC1, NADSYN1, NAMPT, NANOG, NANOGP8, NAP1L1, NARS1, NAT1, NAT10, NAT2, NAT8B, NAV2, NAV3, NBEAL2, NBN,
NCAM1, NCF4, NCK1, NCOA2, NCOA3, NCOR1, NCRUPAR, NDE1, NDN, NDRG1, NDRG2, NDRG4, NDST2, NDST4, NEAT1, NECTIN1, NEDD4, NEDD9, NEK11, NEK2, NEO1, NEU1, NEURL1, NEUROG1, NF2,
NFATC2, NFE2L2, NFKB1, NFKBIA, NGF, NGFR, NHERF1, NHS, NKD1, NKX2-3, NLK, NLRC3, NLRC5, NLRP2, NLRP3, NLRP4, NME1, NME1-NME2, NME2, NMNAT2, NNMT, NOB1, NOC3L, NOD1, NOD2,
NOL3, NOLC1, NOMO1, NOS1, NOS2, NOS3, NOTCH1, NOTCH2, NOTCH3, NOX1, NOX4, NPC1, NPM1, NPRL2, NQO1, NR0B1, NR0B2, NR1H2, NR1H4, NR1I2, NR1I3, NR2F2, NR2F6, NR3C2, NR4A1,
NR4A2, NR5A2, NRAS, NRCAM, NRP1, NRP2, NT5C, NT5E, NTHL1, NTN1, NTNG1, NTRK1, NTRK2, NTRK3, NTS, NTSR1, NUAK1, NUBPL, NUCKS1, NUDT1, NUDT6, NUMB, NUP210, NUP62, NUPR1,
NUSAP1, NXF2, NXN, NXT1, OBP2A, OCA2, OCLN, ODC1, OGA, OGG1, OLA1P2, OLFM4, ONECUT2, OPA1, OPN1LW, ORC6, OTUB1, OVOL2, P2RX5, PAEP, PAG1, PAGE4, PAIP2, PAK1, PAK4,
PAK5, PALD1, PALLD, PAN2, PANDAR, PANTR1, PAQR3, PARD3B, PARP1, PARP6, PART1, PAX6, PAX8, PBK, PBX3, PCAT1, PCBP4, PCDH10, PCDH17, PCDHA@, PCDHG@, PCDHGC3, PCNA, PCNT, PCNX2,
PCSK2, PDCD1, PDCD1LG2, PDCD4, PDCD5, PDE10A, PDE2A, PDE4A, PDE4B, PDE5A, PDGFRA, PDGFRB, PDHX, PDIK1L, PDK1, PDLIM2, PDLIM5, PDLIM7, PDPK1, PDX1, PDXP, PEA15, PEBP1, PEBP4, PECAM1,
PER1, PER2, PER3, PFDN4, PFKFB3, PGAM1, PGC, PGF, PGM1, PGP, PGR, PHACTR3, PHETA1, PHEX, PHF2, PHF8, PHKB, PHLPP1, PHLPP2, PIGK, PIGN, PIK3CA, PIK3CB, PIK3CD, PIK3CG,
PIK3R3, PIM1, PIM3, PIN1, PITX1, PITX2, PIWIL1, PIWIL4, PKD1, PKD2, PKHD1, PKLR, PKM, PLA2G10, PLA2G1B, PLA2G2A, PLA2G3, PLA2G4A, PLA2G4C, PLA2G6, PLAGL1, PLAU, PLAUR, PLB1, PLCD1,
PLCE1, PLCG1, PLD1, PLD2, PLG, PLK1, PLK4, PLS3, PLXDC1, PMAIP1, PML, PMM2, PMP22, PMS1, PMS2, PNO1, PNPLA2, PNPLA8, PODXL, POLB, POLD1, POLD3, POLDIP2, POLE, POLK,
POLL, POLQ, POLR2A, POLR2B, POMC, POPDC1, POSTN, POTEF, POU2AF2, POU2AF3, POU2F2, POU5F1, POU5F1B, PPARA, PPARD, PPARG, PPARGC1A, PPBP, PPIA, PPIG, PPL, PPM1D, PPM1E, PPOX, PPP1R11,
PPP1R12A, PPP1R14A, PPP1R2C, PPP1R3C, PPP1R8, PPP1R9B, PPP2R1B, PPP2R2A, PPP2R2B, PPP2R5E, PPP4C, PRDM2, PRDM5, PRDX2, PRDX6, PRF1, PRIMA1, PRKAA1, PRKAA2, PRKAB1, PRKAR1A, PRKCB, PRKCE, PRKD1, PRKDC,
PRKN, PRL, PRMT1, PRNCR1, PRNP, PRODH, PROK1, PROK2, PROM1, PROX1, PRP4K, PRPF31, PRPF4, PRR15, PRRT2, PRRX1, PRSS50, PRSS55, PSC, PSD, PSD4, PSEN2, PSG2, PSG9, PSMB8,
PSMD10, PSMD9, PSPH, PTBP1, PTCH1, PTEN, PTENP1, PTER, PTGDR2, PTGDS, PTGER2, PTGER3, PTGER4, PTGES, PTGES2, PTGIS, PTGS1, PTGS2, PTHLH, PTK2, PTK2B, PTK7, PTP4A3, PTPA, PTPN1,
PTPN12, PTPN13, PTPN14, PTPN6, PTPRC, PTPRD, PTPRG, PTPRJ, PTTG1, PTX3, PUF60, PURPL, PVR, PVT1, PWAR1, PXN, PYCARD, QRSL1, RAB1A, RAB1B, RAB22A, RAB27A, RAB27B, RAB3GAP1, RABGEF1,
RAC1, RACGAP1, RAD18, RAD21, RAD50, RAD51C, RAD51D, RAD52, RAD54B, RAF1, RALA, RALBP1, RALY, RAMP3, RAN, RAP1A, RAP1B, RAP1GAP, RARA, RARB, RARG, RARRES2, RASA1, RASAL1, RASGRF1,
RASGRP1, RASSF1, RASSF10, RASSF2, RASSF5, RASSF7, RB1, RBBP6, RBBP8, RBFOX1, RBL2, RBM3, RBM39, RBM4, RBM45, RBMS3, RCAN1, RCC1, RCC2, RCE1, RDH14, RECK, REEP5, REG1A, REG3A,
REG4, RELA, REN, RERGL, RET, RETN, RETREG1, RFC1, RFPL4A, RGMB, RGS1, RGS16, RHBDD1, RHBDD2, RHBDF1, RHOA, RHOB, RHOQ, RHPN2, RIMS2, RIOX1, RIPK1, RMC1, RMI1, RNASE3,
RNASEL, RNF125, RNF182, RNF183, RNF19A, RNF20, RNF41, RNF43, RNU6-6P, ROBO1, ROCK1, RORC, ROS1, RP1, RPA2, RPE65, RPH3A, RPH3AL, RPIA, RPL11, RPL18, RPL19, RPL22, RPL29, RPL7A,
RPLP0, RPP14, RPPH1, RPS15A, RPS27A, RPS27L, RPS4X, RPS6, RPS6KA3, RPS7, RRM1, RRM2, RRM2B, RSPO2, RSPO3, RTN1, RTN4, RTRAF, RUFY3, RUNX1, RUNX2, RUNX3, RXRA, S100A1, S100A10,
S100A11, S100A4, S100A6, S100A8, S100A9, S100B, SACK1D, SACK1H, SAFB, SALL4, SAP130, SAPCD2, SART1, SAT1, SAT2, SATB1, SATB2, SAV1, SCAI, SCARA5, SCD, SCG5, SCGB2A1, SCGN, SCN1A,
SCRN1, SDC1, SDC2, SDF4, SDHB, SDHC, SECISBP2, SELE, SELENBP1, SELENOF, SELENOP, SELENOS, SEMA3C, SEMA3D, SEMA3F, SEMA4A, SEMA6A, SEMG1, SERPINA1, SERPINA13P, SERPINA4, SERPINB2, SERPINB3, SERPINB5, SERPINB6,
SERPINE1, SERPINE2, SERPINF1, SERPINI1, SERTAD2, SESN2, SET, SETD2, SETD7, SF3A1, SF3B1, SF3B6, SFRP1, SFRP2, SFRP4, SFRP5, SFT2D3, SFXN1, SGK1, SGO1, SGPP1, SGSM3, SH2B3, SH3GLB1, SH3TC1,
SHBG, SHH, SHISA3, SHMT1, SHMT2, SHROOM2, SI, SIAH1, SIGMAR1, SIK2, SIPA1, SIRT1, SIRT2, SIRT4, SIRT7, SIX1, SKI, SKP2, SLC12A5, SLC12A9, SLC14A1, SLC14A2, SLC16A1, SLC16A7, SLC18A1,
SLC19A1, SLC1A1, SLC1A3, SLC1A5, SLC22A15, SLC22A2, SLC22A3, SLC22A4, SLC25A21, SLC25A25-AS1, SLC26A3, SLC2A1, SLC2A4, SLC35A2, SLC39A14, SLC39A7, SLC39A8, SLC3A2, SLC45A2, SLC46A1, SLC4A1, SLC52A2, SLC5A5, SLC5A8, SLC66A1,
SLC67A1, SLC6A12, SLC6A14, SLC6A4, SLC6A6, SLC7A1, SLC7A2, SLCO1B3, SLCO2A1, SLCO4A1, SLCO6A1, SLFN11, SLIT2, SLPI, SMAD2, SMAD3, SMAD4, SMAD5, SMAD7, SMAGP, SMARCA1, SMARCA4, SMARCB1, SMARCC1, SMC1A,
SMC4, SMO, SMOC2, SMR3B, SMUG1, SMYD3, SNAI1, SNAI2, SNAP47, SNCA, SNCG, SND1, SNHG1, SNHG16, SNHG17, SNHG3, SNORA21, SNORD126, SNORD12B, SNORD14C, SNORD14D, SNORD14E, SNORD15A, SNORD35B, SNORD44,
SNRPN, SNX1, SOAT1, SOCS1, SOCS2, SOCS3, SOCS6, SOD1, SOD2, SORBS1, SORT1, SOS1, SOX17, SOX2, SOX4, SOX5, SOX7, SOX9, SP1, SPAG9, SPANXA1, SPANXA2, SPANXC, SPARC, SPART,
SPATA2, SPDEF, SPECC1, SPEN, SPG7, SPHK1, SPHK2, SPIC, SPIDR, SPINK1, SPINT1, SPINT2, SPN, SPON2, SPOP, SPP1, SPRY4, SPRY4-IT1, SPTBN1, SPZ1, SQSTM1, SRC, SRCIN1, SRI, SRPK1,
SRPX2, SRRM2, SRSF1, SRSF10, SRSF3, SRY, SSAV1, SSH1, SSR1, SSRP1, SST, ST13, ST14, ST20, ST6GAL1, ST7, ST8SIA4, STARD13, STARD8, STAT1, STAT3, STAT5A, STAT5B, STAT6, STC1,
STC2, STEAP1, STEAP2, STEAP3, STIM1, STIM2, STING1, STK11, STK17B, STK3, STK31, STK35, STMN1, STN1, STRA6, STRAP, STS, STUB1, STYK1, SUB1, SULF1, SULF2, SULT1A1, SULT2B1, SUPT5H,
SUSD6, SUV39H1, SUZ12, SYCE1L, SYK, SYMPK, SYNE1, SYNE2, SYT1, TAC1, TACSTD2, TAF12, TAF1B, TAFAZZIN, TAGLN, TAMALIN, TAOK1, TAP1, TAP2, TAPBP, TAS2R16, TAS2R38, TAS2R64P, TBC1D9, TBL1X,
TBL1XR1, TBPL1, TBX1, TBX21, TBXA2R, TCERG1L, TCF12, TCF3, TCF4, TCF7, TCF7L2, TCHP, TCL1A, TCN2, TCP1, TDG, TDP1, TEK, TENM1, TENM3, TENT4A, TENT5A, TERC, TERF1, TERF2,
TERT, TESC, TET1, TET2, TFAM, TFAP2A, TFAP2E, TFAP4, TFDP1, TFDP2, TFF1, TFF2, TFF3, TFIP11, TFPI, TFPI2, TFRC, TGFA, TGFB1, TGFBI, TGFBR1, TGFBR2, TGFBRAP1, TGM2, THAS,
THBS1, THBS4, THEM6, THM, THOP1, THPO, THSD1, TIA1, TIAM1, TICAM2, TIE1, TIMM44, TIMM8A, TIMP1, TIMP2, TIMP3, TINCR, TIPARP, TIPIN, TIRAP, TK1, TKTL1, TLE4, TLE5, TLR2,
TLR3, TLR4, TLR5, TLR7, TLR9, TM4SF1, TMED7, TMED7-TICAM2, TMEFF2, TMEM176A, TMEM208, TMEM54, TMEM8B, TMEM97, TMPRSS13, TMPRSS4, TMSB4X, TNC, TNF, TNFAIP3, TNFRSF10A, TNFRSF10B, TNFRSF11B, TNFRSF19, TNFRSF1A,
TNFRSF1B, TNFRSF4, TNFRSF6B, TNFRSF9, TNFSF10, TNFSF13, TNFSF14, TNFSF4, TNFSF9, TNIK, TNKS, TNNI3, TNS1, TNS3, TNS4, TOP1, TOP2A, TOP2B, TOPBP1, TP53, TP53BP1, TP53BP2, TP53COR1, TP53I3, TP53RK,
TP53TG1, TP63, TP73, TPI1, TPM1, TPM2, TPM3, TPO, TPST1, TPTE, TPX2, TRAP1, TRAPPC4, TRAPPC9, TRBV20OR9-2, TRC-GCA24-1, TRDMT1, TREM1, TRIB1, TRIB3, TRIM13, TRIM21, TRIM23, TRIM24, TRIM37,
TRIM59, TRIO, TRMT9B, TRPM7, TRPM8, TRPV6, TSC1, TSC2, TSHZ1, TSLIG3A, TSLIG3B, TSPAN1, TSPAN8, TSPO, TSPYL5, TTC28, TTF1, TTK, TTLL3, TTYH2, TUBB3, TUBB6, TUG1, TUSC7, TWIST1,
TWIST2, TWSG1, TXN, TXNDC5, TXNRD1, TXNRD2, TYMP, TYMS, U2AF2, UBA52, UBAP2L, UBD, UBE2C, UBE2I, UBR5, UBTD1, UCA1, UCHL1, UCK2, UCN2, UGDH, UGT1A, UGT1A1, UGT1A10, UGT1A6,
UGT1A7, UGT1A9, UGT2B15, UGT2B17, UGT2B28, UGT2B7, UHRF1, UHRF2, UMPS, UNC5B, UNC5C, UNG, UPP1, UPRT, UQCRB, UQCRFS1, USF2, USP1, USP22, USP28, USP33, USP4, USP44, USP46, USP7,
USP9X, UTP23, UTP4, UTS2R, UVRAG, VANGL1, VANGL2, VAV3, VCAM1, VCAN, VCL, VCP, VDR, VEGFA, VEGFC, VEGFD, VHL, VIM, VIPR1, VLDLR, VNN1, VPS51, VPS53, VSNL1, VTA1,
VTCN1, VTI1A, WASF1, WASF2, WASF3, WDR20, WDR76, WEE1, WHRN, WIF1, WIPF1, WLS, WNK1, WNT10A, WNT11, WNT2, WNT3, WNT3A, WNT4, WNT5A, WNT8B, WRN, WSB2, WT1, WWOX,
WWTR1, XAF1, XDH, XIAP, XIST, XPA, XPC, XPO1, XPO5, XPR1, XRCC1, XRCC2, XRCC3, XRCC4, XRCC5, XRCC6, XRCC6P5, XRRA1, YAP1, YBX1, YWHAZ, YY1, YY1AP1, ZACN, ZBED6,
ZBTB16, ZBTB2, ZBTB24, ZBTB7A, ZDHHC9, ZEB1, ZEB1-AS1, ZEB2, ZFAS1, ZFP36, ZFP36L2, ZFP82, ZFYVE9, ZG16B, ZHX2, ZIC1, ZKSCAN3, ZMIZ1, ZNF217, ZNF281, ZNF292, ZNF304, ZNF410, ZNF432, ZNF516,
ZNF569, ZNF654, ZNF829, ZNRD2, ZSCAN18
